GO term: positive regulation of phenotypic switching
Species: Rattus norvegicus
Database: Gene Ontology annotations
Description: Any process that activates or increases the frequency, rate or extent of phenotypic switching.
Identifier: GO:1900241
Synonyms: up regulation of phenotypic switching; up-regulation of phenotypic switching; upregulation of phenotypic switching
Parent terms: is a positive regulation of cellular process; is a regulation of phenotypic switching
Regulates: positively regulates phenotypic switching
Aspect: biological process
Evidence codes: IDA direct assay; IEA electronic annotation; ISO sequence orthology

Genes annotated directly (3):
- Mir140 (microRNA 140): involved in, ISO
- Mir18a (microRNA 18a): involved in, IDA PMID:25089138
- Sod2 (superoxide dismutase 2): involved in, IEA; ISO
